# timing

Organism: Homo sapiens
Source: Harmonizome dataset GeneRIF Biological Term Annotations
Set type: biological term
Association: gene-biological term associations from literature-supported statements describing functions of genes
Measurement: association by literature curation

Genes (112):
ADCYAP1, ADORA2B, ALK, ANGPT1, ANGPT2, APOA5, APP, ARRB1, ATM, AURKB, BMAL1, BUB1B, CASP8, CCNA1, CCNB1, CDC20, CDC25B, CDK1, CDK2, CDKN1A, CDKN1B, CEBPB, CHEK1, CHMP4C, CLOCK,
COMT, CR2, CRHR1, CRTC1, CTNNB1, CYP1B1, CYP4F22, DNMT3B, DRD2, DRD4, DTL, E2F1, EGFR, ELAVL2, ENO2, ESR1, FBXO11, FBXW7, FEN1, FHIT, FMR1, FOXP2, GBF1, GNRH1, GNRHR,
HBB, HNRNPK, HSD3B1, HSF1, HTR2A, IGF1, IKZF1, ITGB3, KCNH2, KISS1, KISS1R, KRAS, LBR, LEP, LIN28B, LMO4, MAOA, MAP2K1, MAPK14, MAPK3, MDK, MKI67, NBN, NCOR2, NOS3,
NPY1R, NR0B2, NR3C1, OPN4, ORC1, PCNA, PENK, PER1, PER2, PER3, PF4, PHB2, PI4KA, PLK3, POLR2A, PPARD, PPARGC1A, PPP1CC, PTGS2, RARB, RBPJ, RET, RIF1, S100B, SATB1,
SHBG, SMC1A, SOX1, TFF1, THPO, THRA, TK1, TKFC, TNFSF13B, TP53, TTK, VEGFA
